Organism: Caenorhabditis elegans
Source: WormEnrichr library Phenotypes WormBase 2018
Set type: genes associated with a phenotype

Genes (43):
cdc-42 cat-4 mtm-9 rme-4 clh-5 unc-108 mca-3 cup-4 aexr-2 par-6 eea-1 cup-2 cup-9 daf-16 unc-31 dyn-1 vps-34 mtm-6 F21D9.4 rme-1 lgc-26 21ur-15445 vps-18 hsf-1 sec-8
R13A5.15 cup-5 del-6 vps-54 cup-3 famh-161 cup-1 par-3 cup-8 rabs-5 wdfy-2 cup-11 unc-13 mtm-3 vps-45 ceh-34 acaa-2 sec-5

Gene list: coelomocyte uptake defective WBPhenotype:0001426
